Organism: Mus musculus
Source: miEAA, GO Annotations indirect mature

microRNAs (14):
mmu-miR-466i-3p mmu-miR-136-5p mmu-miR-190a-5p mmu-miR-425-5p mmu-miR-148a-3p mmu-miR-494-3p mmu-miR-669f-3p mmu-miR-582-5p mmu-miR-3473c mmu-miR-324-3p mmu-miR-362-5p mmu-let-7b-5p mmu-miR-511-3p mmu-miR-541-5p

microRNA set: regulation of cell junction assembly (GO:1901888)
